# Constipation

Organism: Homo sapiens
Source: Enrichr library DisGeNET
Set type: genes associated with a disease
Resource: https://www.disgenet.org

Genes (207):
MMP1, KRAS, SDHA, MIR29A, ADRA2C, POGZ, NKX2-5, SCN10A, DUOXA2, GTF2I, SLC6A4, CAVIN1, CFTR, MLXIPL, NKX2-1, SMAD4, MSH6, KIT, RREB1, CDKL5, NALCN, VPS11, GNB3, KCNJ1, HIVEP2,
EP300, DUOX2, DEAF1, PAX8, SCNN1G, SALL1, MT-TK, CAMTA1, EDNRB, FAN1, COMT, AVPR2, GUCY2C, IQSEC2, TSHR, RERE, ELP1, TNXB, MECP2, ALAD, KCNJ18, CPOX, PROP1, CHRM3, RFC2,
BCL10, LMNB1, NXPH1, HESX1, NRXN1, SLC6A8, LRIG2, BDNF, MED12, TNFRSF1A, RET, GJC2, TBX1, SMPD1, AQP3, TRH, PCCA, TH, UBE3A, MALT1, SIX3, POLG, POMC, SCNN1B, UBE3B,
TAC1, CCL28, GABRD, RAI1, OPRM1, SCN11A, HNRNPK, SCN5A, GP1BB, TG, PON1, EDN3, EXT2, ASCL1, MEFV, NTS, LIMK1, PHOX2B, PRNP, HIRA, NPR3, TYMP, DES, PRDM16, OCRL,
CHST14, SNCAIP, MLN, TNFSF15, BRCA1, PCCB, JMJD1C, PEX16, THRA, IGHMBP2, LGALS14, DDOST, PMS2, DDC, CDC42, CLIP2, CD160, VANGL1, GTF2IRD1, GCG, TRHR, COL7A1, MBD5, FOXG1, TTR,
GDNF, SRCAP, NTSR1, ARVCF, MT-TL1, LHX3, DACT1, HNRNPH2, PGR, SEMA3D, FAAH, PDGFRA, SLC6A3, TSHB, ALPL, SEMA3C, DHCR7, CASR, MLH1, TGFBR2, POU1F1, TBCD, FLI1, CSNK2A1, EPCAM,
PIK3CA, NRTN, THRB, TPO, SLC12A1, PPM1D, PYY, IGH, SDHB, UNC80, PACS1, SDHC, NR4A2, FOXE1, HPSE2, SCN9A, FOXP1, MAGEL2, AQP2, LRRK2, HMBS, MDH2, SLC26A4, SLC5A5, CLCN2,
ATRX, BRAF, KCNAB2, IYD, CREBBP, GPBAR1, PMS1, UFD1, STC1, MSH2, SEC24C, FLNA, SOX10, SKI, ECE1, TCF4, PPOX, FLII, GABRA3, SST, FOS, CTNS, ELN, MLH3, B3GAT1,
CHGA, BAZ1B, LHX4, TBL2, BIRC3, MT-TE, CACNA1S
